Trachemys scripta: curated Gene Ontology annotations
Source: UniProt-GOA
Evidence codes: ISA sequence alignment; ISS sequence or structural similarity; NAS non-traceable author statement

DNA repair (biological process, GO:0006281)
- Q59J89 (DNA polymerase): NOT involved in, ISS

DNA replication (biological process, GO:0006260)
- Q59J89: involved in, ISS

DNA replication initiation (biological process, GO:0006270)
- Q59J89: involved in, ISS

DNA replication, synthesis of primer (biological process, GO:0006269)
- Q59J89: involved in, ISS

DNA strand elongation involved in DNA replication (biological process, GO:0006271)
- Q59J89: involved in, ISS

DNA synthesis involved in UV-damage excision repair (biological process, GO:1904161)
- Q59J89: NOT involved in, ISS

RNA splicing (biological process, GO:0008380)
- TWT1 (Wilms tumor protein homolog): involved in, ISA PMID:16219985

Sertoli cell development (biological process, GO:0060009)
- TWT1: involved in, ISA PMID:16219985

adrenal cortex formation (biological process, GO:0035802)
- TWT1: involved in, ISA PMID:16219985

adrenal gland development (biological process, GO:0030325)
- TWT1: involved in, ISA PMID:16219985; involved in, ISA PMID:9787767

apoptotic process (biological process, GO:0006915)
- TWT1: involved in, ISA PMID:16219985

branching involved in ureteric bud morphogenesis (biological process, GO:0001658)
- TWT1: involved in, ISA PMID:16219985; involved in, ISA PMID:9787767

camera-type eye development (biological process, GO:0043010)
- TWT1: involved in, ISA PMID:16219985

cardiac muscle cell fate commitment (biological process, GO:0060923)
- TWT1: involved in, ISA PMID:16219985

cellular response to cAMP (biological process, GO:0071320)
- TWT1: involved in, ISA PMID:16219985; involved in, ISA PMID:9787767

cellular response to gonadotropin stimulus (biological process, GO:0071371)
- TWT1: involved in, ISA PMID:16219985; involved in, ISA PMID:9787767

diaphragm development (biological process, GO:0060539)
- TWT1: involved in, ISA PMID:16219985

double-strand break repair via nonhomologous end joining (biological process, GO:0006303)
- Q59J89: involved in, ISS

epithelial cell differentiation (biological process, GO:0030855)
- TWT1: involved in, ISA PMID:16219985

flagellated sperm motility (biological process, GO:0030317)
- TWT1: involved in, ISA PMID:16219985

germ cell development (biological process, GO:0007281)
- TWT1: involved in, ISA PMID:16219985

glomerular basement membrane development (biological process, GO:0032836)
- TWT1: involved in, ISA PMID:16219985; involved in, ISA PMID:9787767

glomerulus development (biological process, GO:0032835)
- TWT1: involved in, ISA PMID:16219985; involved in, ISA PMID:9787767

gonad development (biological process, GO:0008406)
- TWT1: involved in, ISA PMID:16219985

heart development (biological process, GO:0007507)
- TWT1: involved in, ISA PMID:16219985; involved in, ISA PMID:9787767

kidney development (biological process, GO:0001822)
- TWT1: involved in, ISA PMID:16219985; involved in, ISA PMID:9787767

lagging strand elongation (biological process, GO:0006273)
- Q59J89: involved in, ISS

leading strand elongation (biological process, GO:0006272)
- Q59J89: involved in, ISS

male genitalia development (biological process, GO:0030539)
- TWT1: involved in, ISA PMID:16219985

male gonad development (biological process, GO:0008584)
- TWT1: involved in, ISA PMID:16219985; involved in, ISA PMID:9787767

mesenchymal to epithelial transition (biological process, GO:0060231)
- TWT1: involved in, ISA PMID:16219985

mesonephros development (biological process, GO:0001823)
- TWT1: involved in, ISA PMID:16219985

metanephric S-shaped body morphogenesis (biological process, GO:0072284)
- TWT1: involved in, ISA PMID:9787767; involved in, ISA PMID:16219985

metanephric comma-shaped body morphogenesis (biological process, GO:0072278)
- TWT1: involved in, ISA PMID:16219985

metanephric epithelium development (biological process, GO:0072207)
- TWT1: involved in, ISA PMID:9787767; involved in, ISA PMID:16219985

metanephric mesenchyme development (biological process, GO:0072075)
- TWT1: involved in, ISA PMID:16219985

metanephros development (biological process, GO:0001656)
- TWT1: involved in, ISA PMID:16219985

negative regulation of DNA-templated transcription (biological process, GO:0045892)
- TWT1: involved in, ISA PMID:16219985; involved in, ISA PMID:9787767

negative regulation of apoptotic process (biological process, GO:0043066)
- TWT1: involved in, ISA PMID:16219985; involved in, ISA PMID:9787767

negative regulation of cell growth (biological process, GO:0030308)
- TWT1: involved in, ISA PMID:16219985; involved in, ISA PMID:9787767

negative regulation of cell population proliferation (biological process, GO:0008285)
- TWT1: involved in, ISA PMID:16219985; involved in, ISA PMID:9787767

negative regulation of female gonad development (biological process, GO:2000195)
- TWT1: involved in, ISA PMID:16219985

negative regulation of mesenchymal cell apoptotic process involved in metanephros development (biological process, GO:1900212)
- TWT1: involved in, ISA PMID:16219985

negative regulation of metanephric glomerular mesangial cell proliferation (biological process, GO:0072302)
- TWT1: involved in, ISA PMID:16219985

negative regulation of transcription by RNA polymerase II (biological process, GO:0000122)
- TWT1: involved in, ISA PMID:16219985; involved in, ISA PMID:9787767

negative regulation of translation (biological process, GO:0017148)
- TWT1: involved in, ISS

podocyte development (biological process, GO:0072015)
- TWT1: involved in, ISA PMID:16219985

podocyte differentiation (biological process, GO:0072112)
- TWT1: involved in, ISA PMID:16219985

positive regulation of DNA-templated transcription (biological process, GO:0045893)
- TWT1: involved in, ISA PMID:16219985; NOT involved in, ISA PMID:16219985

positive regulation of apoptotic process (biological process, GO:0043065)
- TWT1: involved in, ISS

positive regulation of heart growth (biological process, GO:0060421)
- TWT1: involved in, ISA PMID:16219985

positive regulation of male gonad development (biological process, GO:2000020)
- TWT1: involved in, ISA PMID:16219985

positive regulation of metanephric ureteric bud development (biological process, GO:2001076)
- TWT1: involved in, ISA PMID:16219985

positive regulation of transcription by RNA polymerase II (biological process, GO:0045944)
- TWT1: involved in, ISA PMID:16219985

posterior mesonephric tubule development (biological process, GO:0072166)
- TWT1: involved in, ISA PMID:16219985

regulation of DNA-templated transcription (biological process, GO:0006355)
- TWT1: involved in, ISA PMID:16219985

regulation of animal organ formation (biological process, GO:0003156)
- TWT1: involved in, ISA PMID:16219985

regulation of gene expression (biological process, GO:0010468)
- TWT1: involved in, ISA PMID:16219985

regulation of transcription by RNA polymerase II (biological process, GO:0006357)
- TWT1: involved in, ISA PMID:16219985

response to temperature stimulus (biological process, GO:0009266)
- TWT1: involved in, NAS PMID:9787767

seminiferous tubule development (biological process, GO:0072520)
- TWT1: involved in, ISA PMID:16219985

sex determination (biological process, GO:0007530)
- TWT1: involved in, ISA PMID:16219985; involved in, ISA PMID:9787767

single fertilization (biological process, GO:0007338)
- TWT1: involved in, ISA PMID:16219985

spermatogenesis (biological process, GO:0007283)
- TWT1: involved in, ISA PMID:16219985

thorax and anterior abdomen determination (biological process, GO:0007356)
- TWT1: involved in, ISA PMID:16219985

tissue development (biological process, GO:0009888)
- TWT1: involved in, ISA PMID:16219985

transcription by RNA polymerase II (biological process, GO:0006366)
- TWT1: involved in, ISA PMID:16219985

ureteric bud development (biological process, GO:0001657)
- TWT1: involved in, ISA PMID:16219985

vasculogenesis (biological process, GO:0001570)
- TWT1: involved in, ISA PMID:16219985

visceral serous pericardium development (biological process, GO:0061032)
- TWT1: involved in, ISA PMID:16219985; involved in, ISA PMID:9787767

C2H2 zinc finger domain binding (molecular function, GO:0070742)
- TWT1: enables, ISA PMID:16219985; enables, ISA PMID:9787767

DNA binding (molecular function, GO:0003677)
- Q59J89: enables, ISS

DNA-binding transcription activator activity, RNA polymerase II-specific (molecular function, GO:0001228)
- TWT1: enables, ISA PMID:16219985

DNA-binding transcription factor activity (molecular function, GO:0003700)
- TWT1: enables, ISA PMID:16219985

DNA-directed DNA polymerase activity (molecular function, GO:0003887)
- Q59J89: enables, ISS

RNA binding (molecular function, GO:0003723)
- TWT1: enables, ISA PMID:16219985

chromatin binding (molecular function, GO:0003682)
- Q59J89: enables, ISS

double-stranded DNA binding (molecular function, GO:0003690)
- TWT1: enables, ISA PMID:16219985

double-stranded methylated DNA binding (molecular function, GO:0010385)
- TWT1: enables, ISS

hemi-methylated DNA-binding (molecular function, GO:0044729)
- TWT1: enables, ISS

nucleotide binding (molecular function, GO:0000166)
- Q59J89: enables, ISS

sequence-specific DNA binding (molecular function, GO:0043565)
- TWT1: enables, ISA PMID:16219985; enables, ISA PMID:9787767

transcription cis-regulatory region binding (molecular function, GO:0000976)
- TWT1: enables, ISA PMID:16219985; enables, ISA PMID:9787767

zinc ion binding (molecular function, GO:0008270)
- TWT1: enables, ISA PMID:16219985; enables, ISA PMID:9787767

alpha DNA polymerase:primase complex (cellular component, GO:0005658)
- Q59J89: part of, ISS

chromatin (cellular component, GO:0000785)
- Q59J89: located in, ISS

cytoplasm (cellular component, GO:0005737)
- TWT1: located in, ISA PMID:16219985

nuclear envelope (cellular component, GO:0005635)
- Q59J89: located in, ISS

nuclear matrix (cellular component, GO:0016363)
- Q59J89: located in, ISS

nuclear speck (cellular component, GO:0016607)
- TWT1: located in, ISA PMID:16219985; located in, ISA PMID:9787767

nucleolus (cellular component, GO:0005730)
- Q59J89: located in, ISS

nucleoplasm (cellular component, GO:0005654)
- Q59J89: located in, ISS
- TWT1: located in, ISA PMID:16219985; located in, ISA PMID:9787767

nucleus (cellular component, GO:0005634)
- Q59J89: located in, ISS
- TWT1: located in, ISA PMID:16219985; located in, ISA PMID:9787767
